Organism: Canis lupus familiaris
Source: miRDB v6.0
Method: targets predicted by MirTarget, scored from 50 to 100; a score above 80 is most likely real

Predicted targets, score 80 to 90 (72):
ABCB10, ADGRG7, AGFG2, ALCAM, ARF6, C18H7orf57, C1H18orf54, CA5B, CAVIN4, CEP70, CHL1, CLEC10A, CLK2, CLNK, COMMD2, CTBP2, DENND2C, DIAPH2, DKK4, DLG2, DONSON, DPY19L1, EFNA1, ELAVL2, ELOVL5,
EML4, FAM117B, FMNL1, FOSL1, GOLGA5, H2BC8, JRKL, KLF12, KLHL24, LOC606788, LRRC7, LZIC, MOGAT1, MTRF1, NAA25, NBEA, NBEAL1, NLGN1, NOC3L, NRP2, P4HA1, PDCD2, PDE3A, POSTN, PRDM1,
PRKCI, PTPN4, PURA, RAMAC, RBM39, REC114, REST, SACS, SLITRK5, SORBS1, SRFBP1, ST3GAL6, SUV39H2, SZRD1, TC2N, TRAK2, TRMT6, TUBGCP5, VSTM2A, WDR12, WDR35, YY1

Predicted targets, score 90 to 100 (40):
- ACTR8 (actin related protein 8)
- ADAMTS1 (ADAM metallopeptidase with thrombospondin type 1 motif 1)
- ANKRD12 (ankyrin repeat domain 12)
- APLN (apelin)
- ARL4C (ADP ribosylation factor like GTPase 4C)
- BCAP29 (B cell receptor associated protein 29)
- C28H10orf88B (chromosome 28 C10orf88B homolog)
- CADM2 (cell adhesion molecule 2)
- DENND4A (DENN domain containing 4A)
- DNAJC25 (DnaJ heat shock protein family (Hsp40) member C25)
- FAM13C (family with sequence similarity 13 member C)
- FBXO38 (F-box protein 38)
- FRMD6 (FERM domain containing 6)
- GC (GC vitamin D binding protein)
- GRM8 (glutamate metabotropic receptor 8)
- GYS2 (glycogen synthase 2)
- JAK1 (Janus kinase 1)
- LYSET (lysosomal enzyme trafficking factor)
- MAML2 (mastermind like transcriptional coactivator 2)
- MIER3 (MIER family member 3)
- MKNK1 (MAPK interacting serine/threonine kinase 1)
- MSL2 (MSL complex subunit 2)
- NAALADL2 (N-acetylated alpha-linked acidic dipeptidase like 2)
- NDUFAF4 (NADH:ubiquinone oxidoreductase complex assembly factor 4)
- NETO1 (neuropilin and tolloid like 1)
- NEUROD1 (neuronal differentiation 1)
- NUP188 (nucleoporin 188)
- PIEZO1 (piezo type mechanosensitive ion channel component 1)
- PLCL2 (phospholipase C like 2)
- RASL11A (RAS like family 11 member A)
- RHOBTB1 (Rho related BTB domain containing 1)
- RNF145 (ring finger protein 145)
- SLC17A1 (solute carrier family 17 member 1)
- SLC35A3 (solute carrier family 35 member A3)
- SLCO1C1 (solute carrier organic anion transporter family member 1C1)
- SMPDL3A (sphingomyelin phosphodiesterase acid like 3A)
- TJP1 (tight junction protein 1)
- TXNDC9 (thioredoxin domain containing 9)
- YIPF4 (Yip1 domain family member 4)
- ZNF800 (zinc finger protein 800)

Transcript models since retired from RefSeq, score 80 or more (227):
XM_014106418, XM_851891, XM_005619955, XM_014116198, XM_014120095, XM_005627674, XM_014106725, XM_014108886, XM_014122526, XM_014118843, XM_014113514, XM_014111614, XM_005615388, XM_014108578, XM_005633420, XM_850778, XM_014108798, XM_005617113, XM_014110400, XM_005634807, XM_014112341, XM_014111692, XM_850141, XM_014108804, XM_014122534,
XM_014114904, XM_014121672, XM_014118822, XM_005618435, XM_005633423, XM_005626679, XM_005633417, XM_005618100, XM_014118118, XM_014110093, XM_005635468, XM_014108802, XM_005634664, XM_014120446, XM_014119177, XM_014113922, XM_014119658, XM_005619549, XM_014122532, XM_005618104, XM_005633418, XM_005620576, XM_005634667, XM_005640177, XM_014114806,
XM_005618105, XM_005630949, XM_014112288, XM_005639714, XM_545282, XM_014108800, XM_014121521, XM_014108796, XM_014106827, XM_005618908, XM_014108579, XM_005623396, XM_014115795, XM_005639713, XM_014112817, XM_014108956, XM_005636648, XM_014115347, XM_005615663, XM_014110776, XM_014111613, XM_014106336, XM_014118515, XM_014110384, XM_005615387,
XM_005618099, XM_005617404, XM_014108806, XM_005633422, XM_005619956, XM_005640336, XM_537975, XM_549041, XM_014115796, XM_014111253, XM_005618108, XM_005639938, XM_014110385, XM_544038, XM_014112490, XM_014113182, XM_005634669, XM_014110882, XM_014112208, XM_005619490, XM_014111616, XM_005627705, XM_014120449, XM_014108891, XM_005618904,
XM_014108955, XM_005633416, XM_014106337, XM_014111679, XM_005626681, XM_005621511, XM_014118119, XM_014115623, XM_547338, XM_005619457, XM_005628257, XM_014111315, XM_005618106, XM_538412, XM_538557, XM_005639380, XM_014121426, XM_014111841, XM_005619953, XM_005630164, XM_005636649, XM_005617274, XM_014118267, XM_014107392, XM_014112491,
XM_014120448, XM_005640337, XM_014114902, XM_005627673, XM_536310, XM_014108320, XM_014111840, XM_014111252, XM_014115502, XM_014108954, XM_846459, XM_014108793, XM_014120447, XM_005639946, XM_005629031, XM_014108805, XM_014121675, XM_014121944, XM_005639928, XM_014114906, XM_005620575, XM_544017, XM_005627706, XM_005615318, XM_014108801,
XM_533485, XM_005639934, XM_014111615, XM_014112289, XM_854453, XM_014108890, XM_014111338, XM_005640334, XM_014110679, XM_005626866, XM_014113183, XM_014106416, XM_014115352, XM_014111251, XM_014108803, XM_014115622, XM_005627812, XM_014113181, XM_014111874, XM_014110398, XM_014112785, XM_005617116, XM_014122535, XM_005624202, XM_005633419,
XM_005617273, XM_014113179, XM_014114905, XM_844084, XM_014121945, XM_847774, XM_014122527, XM_003432964, XM_014111875, XM_005626685, XM_014121674, XM_014117387, XM_014111254, XM_014110401, XM_005634666, XM_005631991, XM_005637994, XM_005616753, XM_541002, XM_005618107, XM_005639377, XM_014117797, XM_005626687, XM_005618102, XM_005623081,
XM_014121673, XM_014111250, XM_005639937, XM_005635257, XM_014111680, XM_005621512, XM_014113180, XM_014119659, XM_014111319, XM_014110383, XM_005625433, XM_014107924, XM_005637717, XM_547339, XM_014107375, XM_005631906, XM_005634663, XM_005634665, XM_534780, XM_014110399, XM_014115027, XM_014111678, XM_845071, XM_003639085, XM_014114901,
XM_014106828, XM_014106415

microRNA: cfa-miR-568
